GO term: protein localization to Golgi apparatus
Species: Candida parapsilosis CDC317
Database: Gene Ontology annotations
Description: A process in which a protein is transported to, or maintained in, a location within the Golgi apparatus.
Identifier: GO:0034067
Synonyms: protein localisation in Golgi apparatus; protein localization in Golgi apparatus
Parent terms: is a protein localization to organelle
Aspect: biological process
Evidence codes: IEA electronic annotation

Genes annotated directly (1):
- CPAR2_211940 (uncharacterized protein): acts upstream of or within, IEA
